# positive regulation of male gonad development

Organism: Rattus norvegicus
Source: Gene Ontology annotations
Aspect: biological process
Evidence codes: IEA electronic annotation; IMP mutant phenotype; ISO sequence orthology; ISS sequence or structural similarity

Any process that activates or increases the frequency, rate or extent of male gonad development.

Genes annotated directly (11):
- Cited2 (Cbp/p300 interacting transactivator with ED-rich tail 2): involved in, ISO
- Dhx37 (DEAH-box helicase 37): involved in, ISO
- Dmrt1 (doublesex and mab-3 related transcription factor 1): acts upstream of or within, ISO
- Eif2s3y (eukaryotic translation initiation factor 2, subunit 3, structural gene Y-linked): acts upstream of or within, ISO
- Nr5a1 (nuclear receptor subfamily 5, group A, member 1): involved in, IMP PMID:16467257; IEA; ISO
- Sema3a (semaphorin 3A): involved in, ISO
- Sox9 (SRY-box transcription factor 9): involved in, ISS; IEA; ISO
- Sry (sex determining region Y): acts upstream of or within, ISO | involved in, ISO
- Sry3b2 (sex-determining region Y protein 3B2): acts upstream of or within, ISO | involved in, ISO
- Wt1 (WT1 transcription factor): involved in, ISS; ISO
- Zfpm2 (zinc finger protein, multitype 2): involved in, IEA; ISO

Identifier: GO:2000020
Synonyms: positive regulation of testicular development; positive regulation of testis development
Parent terms: is a positive regulation of gonad development; is a regulation of male gonad development
Regulates: positively regulates male gonad development
